Histiocytoma, Benign Fibrous
Homo sapiens, Harmonizome dataset DisGeNET Gene-Disease Associations

Link: https://www.disgenet.org/browser/0/1/0/C0206644
Set type: disease
Association: gene-disease associations curated from genetic association studies
Measurement: genetic association by data aggregation from genome-wide association and other genetic association studies

Genes (23):
- SMUG1 (single-strand-selective monofunctional uracil-DNA glycosylase 1)
- TP53 (tumor protein p53)
- CREB1 (cAMP responsive element binding protein 1)
- LAMTOR1 (late endosomal/lysosomal adaptor, MAPK and MTOR activator 1)
- CHAMP1 (chromosome alignment maintaining phosphoprotein 1)
- MIB1 (MIB E3 ubiquitin protein ligase 1)
- FGFR2 (fibroblast growth factor receptor 2)
- CD34 (CD34 molecule)
- MMP21 (matrix metallopeptidase 21)
- EWSR1 (EWS RNA binding protein 1)
- MOV10L1 (Mov10 like RNA helicase 1)
- SFMBT1 (Scm like with four mbt domains 1)
- SLPI (secretory leukocyte peptidase inhibitor)
- MCM2 (minichromosome maintenance complex component 2)
- AKT1 (AKT serine/threonine kinase 1)
- PRKCA (protein kinase C alpha)
- NUMA1 (nuclear mitotic apparatus protein 1)
- PRKCB (protein kinase C beta)
- ALK (ALK receptor tyrosine kinase)
- KIRREL1 (kirre like nephrin family adhesion molecule 1)
- PRKCD (protein kinase C delta)
- ACVRL1 (activin A receptor like type 1)
- MKI67 (marker of proliferation Ki-67)
